Organism: Homo sapiens
Source: Harmonizome dataset GeneRIF Biological Term Annotations
Set type: biological term
Association: gene-biological term associations from literature-supported statements describing functions of genes
Measurement: association by literature curation

Genes (39):
- NUP160 (nucleoporin 160)
- DTNA (dystrobrevin alpha)
- UVRAG (UV radiation resistance associated)
- WASF2 (WASP family member 2)
- CHD8 (chromodomain helicase DNA binding protein 8)
- XPO1 (exportin 1)
- VPS35 (VPS35 retromer complex component)
- ACTR8 (actin related protein 8)
- VPS29 (VPS29 retromer complex component)
- SENP2 (SUMO specific peptidase 2)
- COPS5 (COP9 signalosome subunit 5)
- ATP5F1A (ATP synthase F1 subunit alpha)
- DPY30 (dpy-30 histone methyltransferase complex regulatory subunit)
- NDUFAF2 (NADH:ubiquinone oxidoreductase complex assembly factor 2)
- STRA13
- PRPF19 (pre-mRNA processing factor 19)
- ASH2L (ASH2 like, histone lysine methyltransferase complex subunit)
- EIF3A (eukaryotic translation initiation factor 3 subunit A)
- WDR5 (WD repeat domain 5)
- ATP5F1B (ATP synthase F1 subunit beta)
- NUP214 (nucleoporin 214)
- TBC1D5 (TBC1 domain family member 5)
- NUP88 (nucleoporin 88)
- BECN1 (beclin 1)
- EGFR (epidermal growth factor receptor)
- PIK3C3 (phosphatidylinositol 3-kinase catalytic subunit type 3)
- MED13 (mediator complex subunit 13)
- PIK3R4 (phosphoinositide-3-kinase regulatory subunit 4)
- SEC23IP (SEC23 interacting protein)
- VPS26A (VPS26 retromer complex component A)
- CDK8 (cyclin dependent kinase 8)
- ATP5F1C (ATP synthase F1 subunit gamma)
- NUP133 (nucleoporin 133)
- NUP107 (nucleoporin 107)
- PDHX (pyruvate dehydrogenase complex component X)
- CENPS (centromere protein S)
- DLD (dihydrolipoamide dehydrogenase)
- TRAPPC3 (trafficking protein particle complex subunit 3)
- RBBP5 (RB binding protein 5, histone lysine methyltransferase complex subunit)

Gene list: subcomplex
